diphosphate metabolic process
Macaca mulatta, Gene Ontology annotations

The chemical reactions and pathways involving diphosphate, the anion or salt of diphosphoric acid.

Identifier: GO:0071344
Synonyms: pyrophosphate metabolism
Parent terms: is a phosphorus metabolic process; is a oxoacid metabolic process
Aspect: biological process
Evidence codes: IEA electronic annotation

Genes annotated directly (2):
- ANKH (ANKH inorganic pyrophosphate transport regulator): involved in, IEA
- PPA2 (inorganic pyrophosphatase 2): involved in, IEA
